mitochondrial respiratory chain complex assembly
Homo sapiens, Harmonizome dataset GO Biological Process Annotations 2015

The aggregation, arrangement and bonding together of a set of components to form a mitochondrial respiratory chain complex. (Gene Ontology, GO_0033108)

Link: http://amigo.geneontology.org/amigo/term/GO:0033108
Set type: biological process

Genes (27):
- NDUFAF4 (NADH:ubiquinone oxidoreductase complex assembly factor 4)
- OXA1L (OXA1L mitochondrial inner membrane insertase)
- TIMM21 (translocase of inner mitochondrial membrane 21)
- UQCC2 (ubiquinol-cytochrome c reductase complex assembly factor 2)
- CHCHD5 (coiled-coil-helix-coiled-coil-helix domain containing 5)
- NUBPL (NUBP iron-sulfur cluster assembly factor, mitochondrial)
- TAFAZZIN (tafazzin, phospholipid-lysophospholipid transacylase)
- COA3 (cytochrome c oxidase assembly factor 3)
- NDUFS5 (NADH:ubiquinone oxidoreductase subunit S5)
- ACAD9 (acyl-CoA dehydrogenase family member 9)
- COA1 (cytochrome c oxidase assembly factor 1)
- NDUFS7 (NADH:ubiquinone oxidoreductase core subunit S7)
- COX14 (cytochrome c oxidase assembly factor COX14)
- TTC19 (tetratricopeptide repeat domain 19)
- NDUFAF7 (NADH:ubiquinone oxidoreductase complex assembly factor 7)
- NDUFAF3 (NADH:ubiquinone oxidoreductase complex assembly factor 3)
- COX19 (cytochrome c oxidase assembly factor COX19)
- NDUFS4 (NADH:ubiquinone oxidoreductase subunit S4)
- SLC25A33 (solute carrier family 25 member 33)
- NDUFAF5 (NADH:ubiquinone oxidoreductase complex assembly factor 5)
- SDHAF1 (succinate dehydrogenase complex assembly factor 1)
- NDUFS8 (NADH:ubiquinone oxidoreductase core subunit S8)
- AARS2 (alanyl-tRNA synthetase 2, mitochondrial)
- NDUFAF6 (NADH:ubiquinone oxidoreductase complex assembly factor 6)
- BCS1L (BCS1 ubiquinol-cytochrome c reductase complex chaperone)
- UQCC1 (ubiquinol-cytochrome c reductase complex assembly factor 1)
- TFAM (transcription factor A, mitochondrial)
